SLCO1B3
Homo sapiens, miEAA, miRTarBase mature

microRNAs (25):
- hsa-miR-340-5p
- hsa-miR-4685-3p
- hsa-miR-603
- hsa-miR-188-3p
- hsa-miR-3941
- hsa-miR-142-5p
- hsa-miR-4287
- hsa-miR-3936
- hsa-miR-362-3p
- hsa-miR-329-3p
- hsa-miR-4667-3p
- hsa-miR-4789-3p
- hsa-miR-4639-3p
- hsa-miR-5590-3p
- hsa-miR-1277-5p
- hsa-miR-190a-3p
- hsa-miR-5011-5p
- hsa-miR-8485
- hsa-miR-4457
- hsa-miR-4789-5p
- hsa-miR-1470
- hsa-miR-7113-3p
- hsa-miR-4469
- hsa-miR-532-3p
- hsa-miR-6867-3p
